ETV7
Homo sapiens, Harmonizome dataset JASPAR Predicted Human Transcription Factor Targets 2025

ets variant 7. The protein encoded by this gene belongs to the ETS family of transcription factors, which is a large group of evolutionarily conserved transcriptional regulators that play an important role in a variety of cellular processes throughout development and differentiation, and are involved in oncogenesis as well. This protein is predominantly expressed in hematopoietic tissues. Several alternatively spliced transcript variants encoding different isoforms have been described for this gene (PMID:11108721).[provided by RefSeq, May 2011] (NCBI Entrez Gene Database, 51513)

Link: https://ncbi.nlm.nih.gov/gene/51513
Set type: transcription factor
Association: target gene-transcription factor associations predicted using known transcription factor binding site motifs
Measurement: association by computational motif search

Genes (2500):
H4C15 NME8 ISY1-RAB43 RNFT2 TSPYL2 PPAN-P2RY11 SLC39A13-AS1 TXN2 SPRING1 CT45A8 MOCS3 DPM1 VAMP7 H3C7 POTEB3 ZDHHC7 VTA1 ZFP3 FKBP1A SLCO2B1 FBRS REXO2 MINDY3 URB1 PRKD2
R3HCC1L AZIN2 CLCN2 PUS7L NOD2 H3C13 ATP2B4 MED27 RIC8A ZNF547 ACSL4 PMEPA1 ABCB9 PEDS1 STEAP4 LHFPL3 LILRA6 HACD4 SIGLEC15 CNRIP1 TP53RK CT45A7 EML3 ZNF384 SOWAHC
SEPTIN10 FTHL17 NMBR SOCS4 CD2BP2 DACH2 ARPC3 OXLD1 CCDC137 ISG20L2 TFPI SPPL2A LINC02762 TYRO3 MOCOS PRKCA NUP98 PGAP2 DCAF12 GZF1 SMOX POC1B-GALNT4 ARMCX4 ARPC4-TTLL3 CHCHD2
PCDH12 R3HDM4 CCNI RMP64 BET1L NDUFA2 KCTD15 POLL NOP16 IVL KCNK15 LGALS12 OSBPL6 YWHAZ STK39 GRIK5 SCO2 POU4F3 CNOT6 FAM180A ADAM29 ZNF668 AKAP17A XRCC4 MORN1
ZNHIT1 E2F4 PIGF SND1 EIF4ENIF1 TPGS1 METTL25B MAPRE2 S100A13 MED14 GEMIN4 MRPS34 ZNF557 MBD3L3 RAB5A EFHB PPP1R12C PEX12 SEMA6D RANBP3 NOL10 YTHDF3 COQ4 CEP95 ZBTB46
SLC43A1 NTAN1 ERAP1 TMED9 DGKA SLC9A8 ADAMTS7 TLNRD1 DEPDC4 CHEK2 COA6 FCRL1 RPS19BP1 CPT2 DERL3 HOMER2 RAMAC STK36 RNF25 NHSL1 CDK5 NME1-NME2 PPP1R35 SPDYE8 WDHD1
SMG7 ANKRD44 NLRP3 CTCFL UTP14A NOTCH4 PPIH LMTK3 MOGAT3 B3GNT8 FAAP100 UBE2Z TMEM11 KRTAP5-11 DTNBP1 LUC7L ADAT1 DCUN1D5 ENO3 TIMM29 RABGGTA UBE2L5 SLC6A4 CENPVL1 B4GALT5
GEMIN6 SRSF7 MDGA2 CFAP73 SF3B4 DDX49 NLRP2B SLC38A3 IPPK NUDT19 BOLA2B TPR ZC3H4 FA2H SYP MMP12 OR2AG2 PTRH1 CD1C PTPRA IRAK4 LENEP AKAIN1 USP39 OBI1
SRF ZFYVE28 ADCY8 SUN2 DNAL4 LINC02893 PDCD2 PDCD7 CMBL ASMT CT45A10 CALR3 ATP9B TMEM164 ZIC5 SELENON PRR14 MRPL54 POLM KCNA3 NECTIN4 CCM2 BCCIP DCD PPIC
RBMS1 NPIPA8 MAGEC1 EIF2S2 PRAME SLC6A1 SLC49A3 ENY2 OR10H5 RIBC2 SMC1B HLA-DOA SMPD1 CD1E BAG4 LSM1 LTB4R2 RASSF3 AP3D1 RIPOR2 TSTD1 HDDC2 YPEL4 SLC34A1 PBXIP1
MTA1 ZNF646 FAM32A ASPHD2 TMEM167A AURKAIP1 DLL1 ATP5PD ABI2 DMTF1 MAGEB6 KLHL18 PHB2 EMG1 USF1 OSGEPL1 TAF1A DDX27 HSF5 COX10 FLII PPIL3 PARK7 NR4A2 TTR
SLC25A32 PPP4C CFAP298 CFAP298-TCP10L TTF1 NCF4 TMEM69 HMGCL PIK3C3 UBXN1 ELOVL6 HOXC12 TNPO3 LPL TOR1AIP2 VPS72 NPAS3 LDLR STRN ARHGAP42 SRPK3 AQP3 FDX2 FREM3 PIGO
NXT2 FUT6 POLR1B CLN3 RTP3 GDAP2 FSTL1 LRRC75A TEX12 BBIP1 CAB39 ZNF483 SLFN12 VDAC2 GCC2 PM20D1 DIAPH1 AVL9 PHLDB3 FAM110A HSPB8 PRR3 ZNF593OS ZNF227 WDR1
CSTF2 FAM114A2 MFAP3 GCGR TMEM208 OR2M7 CPEB4 SLC48A1 SMIM26 RBL1 ZNF79 RNF126 TRUB2 RPL13A FOXH1 PPP1R16A ZNF136 SEC14L3 SOX30 CCNYL1 ARFRP1 C2CD2L RASA3 SCO1 ZCCHC2
CNBD2 RIPPLY3 MPLKIP YJU2 IL17RA METAP1 EIF4EBP1 HMGN2 RPS6 ESPL1 GDNF MAGEF1 ESRP2 STK4 ZNF37A CNTN5 TMX3 CCDC102B XKR7 AMOT ANKRD37 RIMBP3B SMUG1 ANAPC13 ARMC9
GIN1 MARK2 LRRC1 ASF1B TMEM258 FEN1 FADS2 LMBR1 SACK1C SLC30A5 TIAL1 INTS6 CHORDC1 CCNO CENPT CES2 CIAO2B LAMTOR4 CLEC1B NPEPPS PTBP3 AKT1S1 CCDC13 ZNF284 ZNF212
SLC1A4 ARHGAP6 NQO1 ACTR6 HSPA8 KRT8 SASH1 WFDC1 LBHD1 ZFYVE27 COPS3 RAB5C ARMC3 TADA3 FRMD1 LOXL3 EPN3 SLTM GPC5 DCLRE1B BCL11B SPATA6 KDM4D CWC15 HLA-F
ZNF790 AIF1 SCYL2 SKAP1 CCNQ ZNF121 ZKSCAN5 DUS3L TMF1 ZNF181 TOB2 PTPN12 SLC38A1 SMIM8 TMBIM4 SBNO2 SCGB1A1 F8A3 ERLEC1 BTG1 ZNF772 POTEC NCOA1 DCAF1 CNIH3
TAOK2 MAGEL2 USH1C ZEB1 TAMM41 NANOGP8 NAXE MAPKAPK5 NEMP1 PHIP SAE1 TPT1 IL17F TCEAL1 SGK3 TMEM116 ZNF101 KCNIP4 MFSD6L SMIM12 IDH3B TMEM107 SUMO2 ABCB1 SNAPC5
PHLDA2 OR2T5 PURB CSNK2A2 SLC7A6 CCL23 MKX NR3C2 PRG2 OR13C9 SGTA THEM6 NT5C1A EEF1A2 APOBR NAA60 UTP23 LILRA2 PLRG1 KRTCAP2 AP1G2 MTMR9 CCDC163 FAT4 SMR3A
SH3KBP1 COPE TMEM61 NKAPL CCDC83 HAS3 NAPRT RBM17 COXFA4L2 CIMAP1D NANOS3 HAPSTR1 MYL12A RBMXL1 KYAT3 SNRPD3 GUCD1 DYNLRB2 PHOX2B ATAD3A ZNF692 FBXO32 OR52K2 UBL4A MICALL1
PKM TUBB3 PRR23B APH1A PCDHA4 HIPK1 AAMP LCE3B FBXL17 USP40 KIF27 IRF7 TMEM221 TTLL13 TRIP10 ALDOC CDC27 DNAJC5 DBNDD2 ASTN1 HIGD2A ACAP2 BICDL1 SPACA5B LRP1B
TESK2 KPNA4 ITPK1 EIF4A1 LZTR1 TIMM9 RTL5 TRANK1 CALN1 SGPP2 LIN7A SLC9A7 TMEM165 ALAS2 JAKMIP1 KNTC1 TMEM106A GALNT10 RSPH1 STH SLC37A1 NPTX1 SMC1A SLC4A8 MCF2L
SETD1B LGALS7B GSK3A TEX9 WFIKKN2 S1PR3 ANKK1 SH2D2A RIPK2 PYDC1 PAX2 DHCR24 NSUN7 MEST CCNB1IP1 ACTN1 TNFRSF10B CTDP1 UVSSA TRIM10 PCNX4 ACOXL DNAAF1 LNX2 TSHZ3
PDE8B PLPPR4 SRGAP2B SLC2A7 SFRP2 ATP2A1 SSC4D SNX3 TTL PANX1 ZNF419 HSDL1 FAM107A KRT32 SCNN1G UCMA AGMO FMR1NB SMNDC1 PIK3R1 SP8 GPR137B KRT3 BBLN KRT81
ATP6V0A2 METTL27 NUDCD1 EPN1 EMC4 DDOST FBXO38 TMEM222 DMAP1 ANKRD17 UGGT1 YWHAB FKBP2 MAGOHB KCNMB3 PRKAB1 ADPRS APPL2 MORF4L2 GOLGA3 EIF2A GPATCH2L DCTN5 PALB2 FBXL5
ENDOV PIGG ZNF721 UBE2N GRPEL2 GTPBP4 TOPBP1 TATDN1 PRRG2 MTMR14 SUPT5H RPS16 MPZL3 CHERP TRMT112 PRDX5 PLPP6 GPBP1L1 MDH2 ZNF514 KIF9 RSL24D1 OR10AD1 VPS4B VIPAS39
ANKRD42 AFTPH MINDY4 NCBP2 NCBP2AS2 SPRR4 DEPDC1B SLC25A21 CYB5R4 ANGPTL6 NOL6 EMC7 PGBD4 GRIN2B UQCC4 DDX56 MRPL20 TRMT2A UHRF2 MIEF2 FAM120C ARL16 TBP PEA15 PXMP2
RB1 TM9SF3 TAF1L EIF2B2 CYB561 ZNF740 CTDSPL2 BLACAT1 EIF1AD TAF7 PDAP1 EXOSC4 EAF1 HEXA CRYGB ALG10B ZBED8L TPD52L2 SEC24C PAM16 MYCBP SLC26A11 PIK3R4 CD22 ALKBH3
GABRB2 EPX SUPT20HL2 KCNAB3 SPATC1 TCOF1 SPATA2 GSKIP PSMC6 SEC31A FYRD1 TBC1D17 DSCAML1 PDS5B GALE RTL8A RIOK3 FCMR MAP3K13 EZR PLEKHA3 MRPL18 TCP1 WDR24 PEX26
PROC KCTD6 ZNF177 DHFR2 FBXO22 XKR5 MARCHF11 NUDT1 MRM2 MOGAT2 UBAC1 CDC25B CENPB SPINK5 LYSMD1 CARD16 SERPINB1 PEF1 ASH1L RHEX VPS25 TRIM71 ALOX12 CLTC CATSPERG
PTGR3 NDFIP2 ZNF175 XPNPEP2 GCA ATMIN HADHA MEIS2 CTU1 OLIG2 PGGT1B NCK2 HARBI1 SPNS1 RFNG SMIM44 PHF23 CASP12 PTPN4 TP53 CFP ITGB1BP1 VAV1 NEXN ZFTRAF1
TMED3 ZCCHC7 THAP11 PRAM1 SLC16A9 AGAP3 CNPY3 COG3 DYNLL1 TRIM16 ZRANB2 CXXC1 KIF14 IVNS1ABP MRPL40 NTF3 AP1B1 ZNF518A SUGT1 GNAI3 B3GALT6 PPIL2 CORIN RAB32 SEMA4A
MRGPRX3 PLD4 SUSD1 TUSC1 C4BPA SATB1 FANCD2 MRPL13 UFSP2 CFAP96 KCTD8 G2E3 ING1 ACKR4 SFT2D1 FRS3 TOMM6 MRPS18C DEPDC5 ABHD6 CUL4B UBE3B PEX2 SPRY4 ZNF837
PRR20G EYA3 NUDT18 TEX13C XRN2 PAFAH1B2 SPATA6L TP53BP1 PEBP4 HCK GCHFR SEC14L1 SVEP1 NUBP2 KCND3 DTX3 MKRN2 SLX4IP POLR1A NPY2R PLBD2 DHX38 OPA3 XRN1 CLTRN
SH3BGRL3 PCSK5 ELOF1 TRAPPC2 OFD1 RBMS2 URM1 CBX8 ZNF641 SH3BGRL SF3A2 TMEM184C BCL2L14 REXO4 BCKDK TMC8 SEMA3B CARD19 YIPF6 RAB6A NKX2-2 ZNF593 TMEM238L OR2AE1 ARIH2
LACC1 AIRE APRT IL37 IFT46 ADRB1 LAG3 STK24 ZC3H18 SNX7 TEX22 CYB561A3 COQ10B FBXO3 ZNF140 SLC35F5 BIN3 HERC4 NPNT PODNL1 OR1S2 BGN SKIDA1 PLEKHG7 NDST2
VTI1A LUC7L2 ALG3 EEF1AKMT4-ECE2 EEF1AKMT4 SLC20A2 VAMP1 RUSC2 EFHC1 SLC31A1 CCDC122 P2RY8 PTER HLA-DRB5 SLC35G5 DCTD TACO1 PTPN14 TMED7-TICAM2 PRKAA1 LRRC10 KLHL35 EXO5 ETNK2 ZNF414
CALML4 PTPRH DNAL1 NPSR1 DEK MIPEP ZKSCAN2 DCLRE1C ETV7 KCTD12 KRTAP4-5 TMEM128 SESN2 PPIP5K2 SLC27A6 UTP3 CA8 ABCC12 ZDHHC13 CALHM3 LRRC37A3 ACTA2 SERPINE1 ACTR2 ANP32A
MED12 THBD PIGV RTL8B DHX40 MINDY4B SH3BP5L P2RY1 CPO ACLY SMARCD2 ODAD4 IFNA13 ANKRD30BL TERT ZNF48 USP4 H1-6 PIWIL2 PXDN EFCAB6 FBXO4 C1GALT1 PYCR2 KIF20B
TIMM17A INTS4 RNF19A ZNF3 MYO9B HAUS8 ING3 CTDNEP1 KDELR2 PPP1R14C RIC1 PAX1 TRAPPC4 RPS25 HEATR5B HLA-DOB TUB PRPS1L1 LIPH TONSL SIGLEC1 DUSP18 N4BP2 CCL14 ICAM1
RAB3GAP2 PPFIBP2 EPS8L2 BRD9 TRIP13 TCEANC PLEKHD1 RTL3 RENBP OR10Q1 NALF2 PPP4R3B TTC29 CD109 RWDD3 LDHD PELI1 CENPVL3 EPHA3 DLEC1 KRT7 KCNH8 CYREN WT1 GARNL3
ANAPC15 KCNB2 SPATA1 NDUFV2 GTF2F1 VPS52 RPS18 ACSS2 SYCN DSPP DPYSL3 MAP3K3 DHRS4 AGER POLR2D RBAK-RBAKDN EPB41L4A TRAPPC14 ARRDC2 SAA2 HYDIN PTPRR ULK1 GPATCH4 BCL11A
ZDHHC23 KRTAP8-1 STK38 DUSP28 MAN2C1 CXCL10 TIRAP OCSTAMP HMX2 GPHRA OR10S1 ALKBH1 SLIRP SCFD2 QSER1 SDR16C5 ACVR1 DZANK1 DOCK6 CDSN RNASEH2C ADORA1 FBXL15 MPZ VCF2
CSE1L SNRPD2 MRPL44 NXT1 CYB5R5 ZNF221 KCNN2 CHI3L2 GPRIN1 MB21D2 VPS37B HLA-DQB2 BLM RINL TMEM131 TTC16 DPM3 NCEH1 RNF144B CPLX3 POM121C KHNYN FANCE LCE3C DCAF4L2
VASN COA4 GPANK1 NKAIN4 UGT1A7 TFIP11 LINS1 SS18 REV1 KLHL34 HJV NTRK2 PHKA2 LRG1 STX1A APCDD1 YTHDF1 PPP4R4 ZNF528 SERTAD2 MYPOP SUPT4H1 GIT2 TFCP2L1 ZNF841
ZNF432 SYNPO ENC1 DOCK10 PTH2R OPHN1 ADGRE1 MPHOSPH9 PSMD7 ICAM3 LRRC49 ETF1 NAA30 NAT8 CHID1 MYH11 ZNF280C IL36RN GNAT2 ZBTB12 NOP14 GRK4 DNAAF3 DOK3 PICALM
KRTAP26-1 NCAPG PPY ZNF319 SARNP ORMDL2 KLHL9 TRIM55 CHST4 PLEKHM1 ARF4 SPEM1 EIF4G2 HPS5 C2CD5 ADGRF1 MTIF3 STIMATE STIMATE-MUSTN1 SIRPD B9D2 ARHGAP11B ARHGAP11A-SCG5 TM2D2 FAM47A
EOLA2 CST9L EIF3G OR8U3 PAPSS2 ZNF596 CSRP1 RABGAP1 COL13A1 ASB2 PLEKHH3 DMWD CCNG1 BHLHE22 ACOT13 TDP2 DYSF NOP53 NUP62 EIF3D MSRB2 MFNG PCDH8 NKAP TBX20
PRR35 NETO1 ADPRM LSM14B PSME2 APOL3 DNAAF2 ENOX1 ZCCHC3 PHF21A AP1G1 CHCHD7 ARTN IL6ST TOMM34 SRRM2 RAB38 DCAF5 HCFC1R1 TIMM10 MCEMP1 NDUFA9 AKAP3 HIF1AN HNRNPH2
GSTM4 KCNV1 PPHLN1 YAF2 DHRS11 MEFV ARHGEF1 NXN HEG1 PLAA NKX2-1 DCPS MIDN NNAT XKR9 LACTB2 SUCLG1 NOL4L ATP1A3 SRMS DNM1L ZNF629 GPR63 ISL2 AMIGO2
PLCH2 RMI1 ZNF148 CHMP1A SPATA33 PRP4K DEFB4A VWA7 APPBP2 CARM1 GPRC5D CCNH PF4 TMEM129 MAN2A1 NETO2 ZDHHC12 HSD11B1L MYO7A KCNMB1 PABIR2 SHCBP1 LEPROT OR9Q2 RLF
VGF LIF CHSY3 CD79A PPP1R15B POU2F1 SLC16A13 TYMS P2RY14 MEIS3 PACC1 COMMD3-BMI1 NUTF2 BRWD3 MAX ATP6V1H CACNA2D1 C3AR1 FBXO11 PTPN3 PALM2AKAP2 AKT1 CCND2 TAAR5 AHCYL1
H2AB1 H2AB2 KLLN MLDHR BNIP5 TREML1 ULBP3 ARID3C PRICKLE1 NAPSA CNTRL CAMTA1 TRIM11 CEACAM5 ZNF672 F8 NADSYN1 ZFP36L2 POLG2 TARP E2F7 BRAT1 SPRY3 SENP7 ARHGEF35
SYPL1 FUCA1 HEMK1 DYNLT2B CYP4F22 SAMD5 SLC38A4 USP36 ELAC2 RNF141 TMEM259 CES1 RPS4Y1 BOD1 MMACHC SNX25 GATD3 MYO1E PTGER2 AP3B2 HMGN4 MRGPRG BNC2 CCDC88C KCNH3
ZNF598 RSRC2 EPHA1 RAB5IF TELO2 LRP10 MFF YAE1 TRERF1 GJA10 TNRC6B HTRA2 CHST3 NEFM LEO1 ZNF688 GOSR2 TANK DCAF11 CGB2 CATSPER4 CNPPD1 SV2A NFXL1 MIGA2
UROS UBP1 PIK3CB POTEI DCHS2 OR7A5 OR7C1 NUB1 CNBD1 CCDC43 SERPINB7 DPP8 ZNF541 HPDL STXBP6 CCN2 HOOK2 BEGAIN KLC3 USP3 NPBWR1 CD207 SMIM10L2B PYGO2 FGF3
TESK1 PPARG TAF11L7 RAB29 WDR75 TCEAL2 ZNF654 TRAPPC11 RWDD4 EXOC1L TNN CYP19A1 UBAP2 TBXT DUSP2 CCDC15 CLEC11A OR6B2 PDS5A GRID1 MMGT1 PSMA8 ATP6V1B1 PRAMEF4 CCDC24
LAPTM4B UBOX5 OTOL1 PDPR PIP4K2A MAGEA2B TDRD10 SHE COG4 MYOZ1 UBTD2 ACD EMC6 TAX1BP3 UCP3 FOXA3 LILRA5 CA4 FBF1 SMIM42 HAPLN4 KCND1 RASIP1 TOGARAM1 TMEM140
CHAD SECISBP2 CLDND1 RNF175 TSPAN31 CPEB3 RBMY1D COLEC12 RFWD3 POTEB SECISBP2L SNRPA TMEM80 DLST UBR5 HMMR NUDCD2 KANK1 ZNF436 CLCF1 CNIH4 HLA-DRB3 GGCT CCM2L SP4
MYH14 GPR108 HOXD13 MYL9 GYPE CD200R1 PDHB SYMPK ERG LRIT1 STRN3 F9 RRH CLCNKA MATR3 TNFRSF1A OTUD1 GOLPH3L ZFP91 POTEG FCER1G TMEM182 SLC67A2 METTL6 RBP5
ZNF32 HAS2 GOSR1 FOXRED1 SRPRA MAP3K15 EIPR1 CT45A5 CYB5A CTNNBIP1 IGHMBP2 MRPL21 ATRNL1 NPTN SERPINI1 PDCD10 CFAP276 PCDH10 KLK10 ZNG1C BZW1 LIM2 SULT1C4 PCDHGB2 MRAP2
TMEM59 METTL21C PRR12 GJD3 OR1F1 SLC22A3 PIK3CA A1BG TLR2 STPG2 PDE5A BTG2 SH3GL3 HNRNPF GNL1 KLHL3 NPHP1 SIRT7 SNF8 EIF5AL1 APBB2 STYK1 AKAP9 SMURF1 RPS20
MTERF4 ACSM4 BAZ1B ANAPC16 CDK18 PRB2 DNAJB14 RPL15 SERINC3 SPATA31F1 PECR MBTD1 MRPS33 CRABP2 NCOA3 CARMIL1 TMEM178A ERCC5 SEZ6L QTGAL MMAB HERC2 ST6GALNAC4 CSKMT WBP2
FAM222B WFDC10A NRL USP38 KBTBD8 CRIPTO3 ADAP2 TEFM SPATA17 BCDIN3D POLR1D RPL8 TREX1 ALDH6A1 CST11 KIAA0586 SMIM10L1 PLSCR3 DNAJC5G CLEC3B UBA6 SLC30A3 CALHM1 HAUS4 PLEKHG4
NEDD4 SHOX2 LMF1 S100A9 CD93 TFAP4 OTUB2 STIM2 OLR1 CLPSL2 AQP12B SLC1A1 EXOC4 DDRGK1 GHRL ORM1 ALKBH2 H3-7 ANXA5 HSPD1 CCND1 LMNA LIN52 CCNY WDR35
OR52I1 C1QTNF5 PRPF4 PROCA1 SLC35D2 ENTPD6 GREB1 DENR RPS5 PCED1A UMAD1 BOD1L1 TRAF7 ERVK3-1 FANCI PARS2 ZNF45 BACC1 MORC3 CDCA5 ZFPL1 RTF2 VPS16 NICN1 WDR90
ERBB2 DPP9 TTC1 GTF2A2 FAM91A1 PMPCA ENTR1 STAC ABHD17A NGDN THAP10 PNPLA4 TVP23B PSMD13 SIRT3 EXOC5 ZNF2 BMS1 TRAPPC10 NDUFB9 TMEM230 TAF1C ASS1 MARK1 TIMM10B
ARFIP2 PDGFD EDC4 HPCA ERMARD DYNLT2 PDPK1 UPF2 FBXO28 POLR2K ROMO1 RPL41 REXO1 ADGRE3 PQBP1 POLI TRAIP PIGT ANXA4 ZNF232 DHX8 TIGD1 EIF4E2 CCZ1B PCDHA8
ATG2B SPOPL CSAD CDC45 CMC1 LEMD2 ZNF778 SETX HSPBP1 AP2A2 EML4 TMEM214 PNKP MCMBP SEC23IP NIFK ZGRF1 OCEL1 SIPA1L3 CD68 IST1 TMSB4Y CCNL1 MIMS1 RNMT
OGFOD2 PADI2 SART3 GSR PDCD6 POLE CCDC190 ST6GAL2 HCCS FAM120AOS KRABD4 PCDHGC3 SLC75A1 AP3S1 ATG12 MRPL53 TMEM186 RCC1L MARK4 LIG4 RNF113A GPR174 SHKBP1 SLC25A24 PSG4
SLC22A16 COG2 GAPVD1 ZNF112 PRSS27 TDRD6 EVI2B ULK4 FAM163A ANKMY2 NSUN3 NSUN5 EXOC8 MSANTD2 ZBTB11 MESP2 YARS2 TAF2 RHOG NBPF12 DYNC1I2 SCN11A ATAT1 ICE2 SCD5
PIGU NUDT21 NUDT12 STARD3 RPRD1A PANK2 IKBKB MED18 MKRN3 STK10 CSNK1G1 XPO6 INPP5F POMP ZCCHC9 UNC13D CC2D1A BRME1 KAT7 RGPD6 OLFM2 FUCA2 CHCHD5 MON2 BRCC3
TAS2R8 ANG KLRG1 KIF3B JMJD8 LHX8 KLHL36 ANKRD53 CBFB BZW2 CEP55 NKD2 GATAD1 RRP36 ZNF571 YRDC CDKN2AIP SUGP2 LIAS RPL9 DPY19L3 ZNF780A IPMK BSCL2 PUDP
RPL7L1 TIMM23 SMIM33 CLMP TRPT1 TEAD2 NACC2 H2BW1 LRRK1 GAL3ST1 MVP SEC24A WDR81 FOXL2NB FOXL2 SUDS3 LSG1 NPRL2 FZR1 ADIPOR1 RBL2 PCDHA12 TBK1 MDM2 NMT1
YME1L1 RPL27A TRIM66 MAP9 NSUN6 ARL5B CUTA TBCCD1 KIF2C CIB2 IDH3A PREX1 VMA22 VMO1 MYG1 PCNX3 ZNF808 ZMYND11 ZNF256 MYO10 FGF20 KRTAP16-1 PLSCR2 SPRED2 HSD3B1
POLDIP3 CENATAC ITGA4 SF3A3 ELP5 ZNF334 PTK2 AKT2 ZNF513 CPSF3 SGO1 SRSF2 KCNH1 NIF3L1 RNPS1 NME3 PSG6 ZNF185 ZNF341 MASTL EPS8L3 ACCSL TSNAX B9D1 RAD23A
PTPN1 TMEM177 ZBTB49 AP2A1 SDF2 IL17RD SPATA31G1 VRTN ABCD4 FXYD3 SLX4 NFYC UBXN2B KTI12 CSF2RB JMJD4 SIRPB1 SPAG8 DHX34 SAP30BP POLR1G NIBAN3 SORCS1 LAMTOR1 PSMB5
FSIP1 SIN3B TDRKH TASOR DBT GLTPD2 SLC12A8 PXDC1 CPNE1 OR10W1 TIMCC H2BC12 BLOC1S4 PSCA MST1R PLAU OSBPL1A SSTR5 NDEL1 ZNF669 GTF3A GABRA6 STK40 ZNF23 FANCL
TMEM243 ZNF133 NUDT6 CA13 RBIS TTC23 YDJC NUSAP1 INAFM1 GID4 ATPAF2 TMPRSS4 RNASEL DCP2 TRIM21 PLEKHJ1 RPS13 GALNT5 GTF3C2 TBC1D9 OPRM1 MANEAL ATXN7L3B LRRC20 COPS7A
PTRH2 GTF2A1 GTPBP8 TYW3 MMD2 ZFP36 SF3B5 PIK3CG ITGB5 TXNL4B MANBA SUN1 RBM33 SLC35H1 CNOT10 NKX6-1 ZMPSTE24 TRMT6 GJB4 HELB TBC1D2B SH2D7 FMO4 TAF11L13 ZNF16
TREML2 GRWD1 OR4X2 HSP90B1 UBE2V2 GOLIM4 EDRF1 ZBTB47 HRNR HERPUD2 PROX2 RBM8A COPG1 ALOX5AP HNRNPA2B1 LSM5 HDAC3 RELL2 FBXO24 SMG5 MRPL16 B3GAT3 ITGA2B DHDDS METTL14
LRFN5 OR7A17 CTRB2 PARG CCDC82 JRKL SUGCT REC114 CFAP61 LENG1 STARD3NL ENG RBCK1 TAS2R10 FBXO44 OR6P1 PPM1G FAM3D TRIM23 GCNA RGCC TSPY10 SLITRK4 TRMT11 ZNF599
PRDM14 MRPS9 CDK16 SKI CCDC97 FCHSD1 SV2C ATP6V0D1 FAM174B FEV BARHL2 MMS19 NUS1 SEZ6L2 ASPHD1 VCAM1 EGLN3 HLA-DRB1 RELA HPS6 FBLL1 PLAT ADAM7 SPOCK3 CTSO
DNAJB12 FEM1C CTSZ CCDC88B TRIM27 MOGS TENT5C ZNF550 ATXN2 CENPH ZZEF1 UBL7 TMEM161B MRPL23 HOXD8 MMP2 SLC12A2 PDCD11 ATP5MK RNF103-CHMP3 WRNIP1 PSEN1 ZNG1B SOWAHD PNMA5
SNX13 MOB1A UPP2 NCBP1 CRYBA2 MNMIP1 ZDHHC4 TJP3 ZNF770 ACIN1 ZIC1 TOPORS ALDH1L2 MEA1 PPP1R2C TEPSIN PTK2B PNPLA5 PHF21B GFRAL ZC2HC1C RBPMS2 KIF26A ZNF83 IGF2BP2
OR5W2 CIAO3 IMPA1 ALDH1A2 PDIA4 PPP2R3C TACR3 SART1 SHROOM4 RGS5 PIP4K2B MAP2K4 OR6A2 MGAT5B GFY TUSC2 RAB43 DAXX COX20 FAM221B HNMT ZDBF2 LYPLA2 GCLC ARHGEF3
TEX10 TASP1 WDR12 CYB5R2 RAB35 OR52A1 PSMB9 COX6B2 CCBE1 PDCD1 LIPC ERLN DCAF12L1 RFC4 GDE1 FBXW2 INO80C TBX1 CCT4 PDE4C OR51V1 RNPEP DRAM2 DNAJC28 TBC1D5
TRAPPC6B CDK8 TMPPE GLB1 SMC5 SIGLEC9 MAGEB2 MICU2 DOCK2 DPYS ZNF347 AMACR NR3C1 KCNH2 ACOT8 ZSWIM3 MRPL51 NCAPD2 DCC PITRM1 PPRC1 CCDC28A PBRM1 POLRMT ARV1
PIK3AP1 CDIN1 ATP2A2 BTBD8 EIF6 LRR1 FFAR1 LTB4R CIDEB CIMIP4 ZAP70 CERCAM YPEL3 ACHE MAPK1 PPIB MED6 TMEM185B ABHD8 MAPKAP1 DR1 PURA OGDHL RNF111 PI4KA
MYBL1 PSTPIP1 ATP13A4 CLEC4D PDE12 CDH15 IDNK KIRREL2 IMMT ABITRAM THAP7 SYNGAP1 ENOX2 LYN ZBTB35 MFAP1 KRR1 PAN3 RAET1L HASPIN FERMT1 UBTD1 OAF CCDC88A SMTNL1
DXO EHD1 ELOVL3 WASL-DT HTRA4 SLC35G4 ALPL RPL30 NISCH PTPRE LIPM CASP4 OXT RFT1 ZFAND4 ZNF616 TARBP2 USB1 DNASE1 ZNF316 HELQ RNF121 ZNF543 CZIB MRM1
CENPVL2 GOLGA8R GOLGA8O GPN2 SFSWAP GSDMA TSG101 ARFGAP1 SIGLEC12 LDOC1 TTC4 MS4A12 BMP15 PSENEN VCPIP1 CCT2 TRIB2 DUSP14 GLUL ASZ1 MRPL48 GTF2H2 LILRB2 NR0B2 IL1RAP
ATP2B1 TUBA4B MMP24OS TMEM9B SCN7A GMPPB UBR7 GON7 RPL26 RTKN DYRK2 OR51I1 ZNF467 HJURP LSR SOX4 TCP11L2 KCNA10 TEX13A THUMPD2 GJC2 AMELY SAMD12 ZNF600 DACT3
ASB12 RAB11FIP4 CNOT2 FKBP15 CNOT4 CCL20 KCNK6 U2SURP TCTN3 TRMU RUMY4 H1-0 SCYGR4 SPDYE11 SPDYE12 CORO1B ZFP28 CDYL ABLIM3 ERCC6 IL7 TP63 CLHC1 CPHXL TGDS
OR10G2 PLA1A PET100 APAF1 PTGES IKBIP ADAT2 CTNNBL1 CDK15 OR5P2 CIART PPP1R14D MRPL11 WDR55 ZNF12 SEC22A IFNGR2 HMGA1 NUP50 KCNJ6 KCNJ15 TCEA1 GALNTL6 NTNG2 TRA2B
MROH6 SLCO6A1 PRPF8 MLKL FAM149A SLIT3 AMFR IKBKE HS1BP3 APBB1 ZNF442 ZNF581 ZNF580 ZP2 GHSR PGAP1 ITPRIP GAS2 FANCF PCDHB11 RGSL1 ASCL1 PEPD SYNM ZNF805
MDM4 PUS1 ZNF597 ZNF77 ADH6 KRTAP20-1 TBC1D13 GPR148 GOLT1B RECQL KBTBD11 ZNF548 SMIM7 KCNN3 KCNJ12 DYDC1 TBC1D22A SLCO1B1 AMBRA1 NPAS1 CCDC30 CAPNS2 HHIPL1 CELA2A ZHX1
GOLGA7B TNFSF10 CRIP3 RMDN2 LMAN1 WDR74 SYNJ1 MRPL1 GHITM CAPN13 ITM2A PAX4 RAB39B NOP9 DNTTIP2 ZNF135 BUD31 PCGF5 SNRPG MT3 TGFA PDP2 EID1 PJA2 IZUMO3
TPM4 PRPSAP2 TRIM6-TRIM34 STK38L FAXC SLC35F6 SNRPB2 CENPA MED7 STMN1 PRMT6 ATP5PF RFX3 ANO10 CLEC2L MUC4 SLC24A1 INTS14 DHODH TTLL6 CEP104 MTHFD2 UBB DAGLA KIAA2013
